HUG1N
Homo sapiens, Harmonizome dataset CCLE Cell Line Gene Mutation Profiles

A immortal human stomach-derived cell line cell that has the characteristics: Stomach cancer, but producing Nagao-type alkaline phosphatase. See HuG1-PI. (Cell Line Ontology, CLO_0050788)

Set type: cell line
Association: gene-cell line associations by mutation of gene in cell line
Measurement: gene mutation by hybrid capture sequencing

Genes (83):
JAG1 MAP3K2 GRIA3 APC AURKC PLPP5 NKD2 CHD9 ILK NR1H2 NOTCH4 CLTCL1 STK31 CNTRL PRKDC FN1 MAP2K5 ITPR2 CYP1A2 GNAS CAMK2A MAP2K7 MAML3 MAP3K14 SMAD4
PMS1 ADAM28 GUCY2C MDM4 PAX3 UBE2O EPHA5 MAML2 RALBP1 VRK3 GLI2 MSH6 TP53 FGFR3 FASTK VEGFC KALRN MAP2K1 EPHA6 CEP43 NPR1 MECOM CTBP2 RPS6KL1 FLI1
HSP90B1 GLG1 MAP3K1 ALK PDE4DIP EPHB1 AAK1 KLK7 PCDH15 ETV1 AKAP12 MYLK BIRC2 DGKB PTPRC ITGB1 CREB3L2 ROBO2 HDAC4 MAPK14 NEK3 RECQL4 TAF1L BGLAP TTN
CYP17A1 GLI3 NCAM1 SLC60A1 HNF1A PCM1 FGFR2 CHRNA5
